Organism: Sus scrofa
Source: TISSUES (Jensen lab), experiments channel; confidence from 1 to 5 (part 2 of 5)
Aspect: BrendaTissueOBO

Genes annotated directly: confidence 0, Aarhus; FAANG, continued:
CEACAM20, CMTM8, DDO, TECPR2, VWA8, SLC46A2, UCHL1, AMPD3, ARG1

Genes annotated directly: confidence 2, Aarhus | confidence 1, Array; FAANG (188):
CLSTN1, AAMP, SCIN, HMG20A, SNRPG, TCF25, CDH11, MX2, TRIM8, CYTIP, VAMP2, SKAP2, RCC2, SOD3, PPP6R1, SRRT, MAP7D1, TARDBP, MAZ, SNRNP200, TNS1, CCDC47, TMEM203, SYK, ZBTB1,
TMEM167B, MARCHF6, CXCL9, CORO1C, NUP62, LOC102158693, HSF4, ORMDL3, PIK3CD, GOLIM4, TMOD3, ZMIZ1, CD300LG, TOR1AIP1, PFKP, TNFRSF9, MXD4, TMEM127, MAN1A1, CHD4, ITGAL, PCP4L1, PLCG2, SBF1, NR3C1,
NREP, ITGAM, INPPL1, SUOX, SEMA4D, SPOP, LRRFIP1, GRK5, ESYT2, CD83, NAA60, POLR2A, NUP50, DGCR2, MAP4K1, NSUN2, RARS1, CLIC4, WARS1, CD38, MYD88, TSPAN14, TSPAN33, PITPNA, FAM3C,
TCN2, AARS1, MIA3, CD19, CFH, XPO1, GOLM1, CEBPA, KAZALD1, GNA14, CREM, C4A, NCALD, PHB1, TM9SF2, PLEK, SENP3, CREBZF, ATN1, NAA50, HSD17B12, FMOD, STOM, RYBP, CUEDC2,
RNF170, MRTFA, ZRANB2, PKIA, PARP1, RBM17, PTPN1, KCTD12, FGD3, SELENON, ITGA5, DNAJB9, CDC25B, JUP, RNF145, SNX1, MRPL18, NUTF2, MTARC2, MX1, NUMA1, CCNL2, KLF13, DCTN1, CD9,
NUGGC, KIAA0040, DCAF8, HMCES, LMO4-2, TFAM, ART4, PTGS1, SETD3, ITGB5, SMARCA4, DERL3, NELFE, MYLK, LOC100622780, EP300, BCL2L1, SLC8A1, COL18A1, SZRD1, RFTN1, TBC1D8, RASSF1, AP2B1, TRAFD1,
I3LFU3_PIG, NID2, IRAG2, PTPRA, DCTN5, KCP, INSIG1, CXCL10, IGSF8, RAI14, IRF3, DLL1, GATC, REEP3, SEC61A1, ZNF664, TSPYL1, EFTUD2, NCBP2, FMNL1, TES, SUPT5H, COG1, COA4, PGM1,
MMP2, FBXL3, ZAP70, NELL2, DCN, ERO1A, CD4, RANBP3, CHMP4A, AOC1, MBOAT7, SKIC2, DEF6

Genes annotated directly: confidence 1, Aarhus; Array; 1 more (1952):
A0A5G2QDW9_PIG, AAGAB, AAK1, AAR2, AATF, ABCA1, ABCB10, ABCB8, ABCC1, ABCC5, ABCF1, ABCF3, ABCG1, ABHD13, ABHD3, ABHD6, ABITRAM, ABRAXAS2, ABTB1, ACAA2, ACADL, ACADSB, ACADVL, ACE, ACER3,
ACKR3, ACLY, ACO1, ACOX1, ACSL1, ACSL3, ACSS1, ACTL6A, ACTR1B, ACTR8, ACVR1, ADAM9, ADAMTS10, ADAP2, ADAR, ADCK5, ADCY5, ADGRA2, ADGRF5, ADGRL1, ADGRL2, ADGRL4, ADIPOR2, ADK, ADNP2,
ADO, ADORA2A, ADPGK, ADSL, AEBP2, AFDN, AFF4, AGA, AGK, AGO1, AGO4, AGPAT1, AGPAT5, AGPS, AGT, AHCTF1, AHCYL2, AHNAK, AHR, AIFM2, AKAP11, AKAP12, AKAP9, ALAS1, ALCAM,
ALDH18A1, ALDH1L2, ALDH6A1, ALG10, ALG3, ALKBH6, AMOTL1, AMZ2, ANAPC15, ANAPC5, ANAPC7, ANGPTL2, ANKFY1, ANKRD27, ANKRD40, ANKRD49, ANKRD9, ANKS1A, ANO10, ANXA4, AP1B1, AP2A1, AP4S1, AP5Z1, APBB2,
APLF, APMAP, APOBEC3B, APPBP2, APPL2, ARAP2, AREL1, ARF5, ARFGEF1, ARFIP1, ARHGAP12, ARHGAP21, ARHGAP24, ARHGAP31, ARHGAP42, ARHGEF12, ARHGEF3, ARID1B, ARID4A, ARID4B, ARID5B, ARIH2, ARL15, ARMC1, ARMH3,
ARPIN, ASAP1, ASB13, ASB3, ASB6, ASCC1, ASF1B, ASH1L, ASH2L, ASPDH, ASPH, ASXL1, ATAD2, ATAD2B, ATE1, ATF2, ATF3, ATF7, ATG13, ATG4C, ATG7, ATIC, ATL2, ATOH8, ATOSA,
ATP10D, ATP6V1D, ATP8B2, ATP9B, ATRN, ATXN3, ATXN7, ATXN7L3, AUH, AURKA, AURKB, AVPI1, AZI2, B4GALNT2, B4GALT3, B4GALT5, B4GAT1, BACE1, BACE2, BACH1, BAG3, BANP, BAZ1A, BAZ2A, BCAT1,
BCAT2, BCKDK, BCL6, BCL9, BCL9L, BCR, BDP1, BFAR, BHLHE41, BICRAL, BIN1, BLOC1S2, BLTP1, BLZF1, BMI1, BMP2K, BMP4, BMPR1A, BMS1, BOD1L1, BPNT1, BPNT2, BRD10, BRD3, BRD4,
BROX, BRPF1, BSCL2, BSDC1, BTBD1, BTBD3, BTBD7, BTBD9, BTG3, BTRC, BUD13, C12H17orf75, C12orf29, C12orf4, C14H12orf43, C15orf39, C18orf25, C1orf198, C1orf74, C1QTNF2, C2, C20orf194, C2orf76, C4H1orf162, C5orf24,
C6orf89, C8orf82, C9orf72, CA13, CAB39L, CABIN1, CADM1, CALCOCO1, CALCRL, CAMK2D, CAMK2G, CAMKK2, CAMTA2, CAPN15, CAPN7, CARHSP1, CARM1, CARMIL1, CARNMT1, CASD1, CASP10, CASP3, CASS4, CASTOR1, CBR4,
CBX4, CBX5, CCDC43, CCDC82, CCDC88A, CCDC88C, CCDC90B, CCDC93, CCHCR1, CCL4, CCM2, CCN1, CCN2, CCNB1, CCNC, CCNDBP1, CCNG2, CCNH, CCNK, CCSAP, CD200R1, CD2AP, CD69, CD72, CD80,
CDC14A, CDC26, CDC42BPA, CDC42EP4, CDC7, CDCA7L, CDK10, CDK12, CDK13, CDK14, CDK18, CDK5RAP2, CDK5RAP3, CDK8, CDKAL1, CDKL1, CDKN2AIP, CDKN2C, CDYL, CEBPG, CEBPZ, CENPC, CENPK, CEP295, CEP350,
CEP57, CEP68, CERS5, CFAP97, CFI, CHD1, CHD1L, CHD6, CHD7, CHI3L1, CHIC2, CHMP2B, CHMP5, CHN1, CHN2, CHORDC1, CHPF2, CHST10, CHST11, CHST3, CHSY1, CHUK, CIAO1, CIITA, CILK1,
CISH, CIZ1, CKAP2, CLASP2, CLCC1, CLCN3, CLDN5, CLEC16A, CLEC2B, CLIP1, CLK2, CLN6, CLPX, CLUH, CMKLR2, CMPK1, CMPK2, CMTR1, CNNM3, CNOT3, CNOT4, CNPPD1, CNR2, CNRIP1, COG2,
COG5, COG6, COG7, COG8, COL12A1, COL21A1, COL5A2, COMMD8, COPG2, COPS3, COPZ2, COQ10B, COQ2, COQ4, COQ5, COQ6, COQ9, CPD, CPEB4, CPNE3, CPSF6, CRADD, CRAMP1, CRBN, CREB1,
CREB3L2, CREBBP, CRTC2, CRYZL1, CSGALNACT2, CSRNP1, CSRP2, CSTF3, CTDNEP1, CTDSPL, CTIF, CTNNBL1, CUL2, CWC22, CWF19L1, CWF19L2, CX3CR1, CXADR, CXCR5, CXXC1, CYC1, CYP2U1, CYTH2, DAAM2, DAB2,
DAGLA, DALRD3, DAPP1, DBT, DCAF1, DCAF11, DCAF12, DCAF6, DCTD, DCUN1D3, DCUN1D5, DDHD2, DDR1, DDX1, DDX10, DDX18, DDX42, DDX50, DDX52, DDX54, DDX55, DEDD, DEF8, DELE1, DENND11,
DENND4A, DENND4B, DENND4C, DENND6A, DENR, DESI2, DET1, DFFA, DGCR8, DGKA, DGKD, DHDDS, DHFR, DHRS7, DHX16, DHX32, DHX57, DICER1, DIP2B, DIS3L2, DIXDC1, DLAT, DLG1, DLGAP4, DMXL1,
DNAJB12, DNAJB2, DNAJB4, DNAJB5, DNAJC1, DNAJC10, DNAJC13, DNAJC2, DNAJC8, DNMBP, DNTTIP2, DOCK1, DOCK4, DOCK9, DOK1, DONSON, DPAGT1, DPH5, DPP8, DPY19L3, DPYD, DPYSL2, DR1, DRG1, DST,
DTNB, DTX3L, DUSP10, DUSP11, DUSP2, DUSP5, DXO, DYNC1LI1, DYRK1B, DYRK2, DYRK3, EAF2, EBAG9, ECE1, ECH1, ECHDC1, ECM1, EDC3, EDEM3, EDNRA, EDRF1, EED, EFCAB14, EFHD1, EFL1,
EFNB2, EGFL8, EGLN1, EHD4, EHHADH, EHMT2, EIF2AK3, EIF2B2, EIF2B5, EIF2S1, EIF4A3, EIF4E, EIF4ENIF1, ELF2, ELMO2, ELOA, ELP1, ELP2, EMC1, EMC4, EMG1, EML4, EMP2, EMP3, ENAH,
ENOPH1, ENPP4, ENTPD4, EOGT, EP400, EPB41L3, EPC1, EPC2, EPS8, ERAL1, ERC1, ERCC8, ERI3, ERLIN2, ERO1B, ESCO1, ESF1, ESS2, ESYT1, ETFDH, ETV3, EXOC5, EXOC6B, EXOC7, EXOSC10,
EXOSC4, EXOSC8, EXOSC9, EXTL3, EYA3, EZH1, F1RJS7_PIG, F1RW79_PIG, F1SCQ0_PIG, F1SDC8_PIG, F1STV2_PIG, FAF1, FAM114A2, FAM117B, FAM120B, FAM135A, FAM168A, FAM171A1, FAM180A, FAM20B, FAM53B, FAM76A, FAM8A1, FAP, FAR1,
FAS, FASTKD4, FBH1, FBP1, FBRSL1, FBXL19, FBXL5, FBXO11, FBXO28, FBXO32, FBXO42, FBXO7, FBXO8, FBXO9, FBXW11, FBXW4, FBXW5, FCF1, FCGR2B, FCHO2, FCMR, FCRL4, FDFT1, FEN1, FEZ2,
FFAR2, FGFR1OP2, FGR, FKBP15, FLNB, FLT1, FLVCR1, FMNL2, FNDC3A, FOXN2, FOXP4, FPGS, FRMD4A, FRMD4B, FRZB, FSCN1, FUCA2, FYTTD1, FZD4, G2E3, GAB2, GADD45B, GAK, GALK1, GALK2,
GALNS, GALNT10, GALNT2, GALNT7, GAMT, GAPVD1, GARRE1, GARS1, GART, GAS7, GATAD1, GBA2, GBF1, GCA, GCLM, GCN1, GDAP2, GEMIN5, GFPT1, GFRA1, GGA1, GGA3, GGCX, GGNBP2, GGT7,
GHITM, GHR, GIGYF2, GJA1, GLCCI1, GLCE, GLIPR1, GLIPR2, GLMN, GLO1, GLRX5, GLS, GLT8D1, GLYR1, GMCL1, GMPPA, GMPR2, GNA12, GNAI1, GNB2, GNB5, GNPTAB, GNPTG, GOLGA3, GOLGA4,
GOLM2, GOPC, GORASP1, GPAA1, GPC6, GPR137B, GPR155, GPR55, GRAMD1A, GRAP2, GRSF1, GSG1L, GSR, GSTA4, GTF2A1, GTF2B, GTF3C3, GTPBP1, GUCD1, GUCY1B1, GYS1, GZMK, HACE1, HAND2, HAUS6,
HBS1L, HCFC1R1, HCFC2, HDAC2, HDAC5, HDAC7, HDDC3, HEATR1, HEATR5A, HEATR5B, HECTD1, HECTD3, HELZ, HEMK1, HERC1, HERC2, HGF, HGSNAT, HIP1, HIP1R, HIRA, HIVEP2, HLCS, HLTF, HMGCS1,
HP, HPS3, HRH4, HS1BP3, HS2ST1, HS6ST1, HSD17B4, HSDL2, HSPA13, HSPA14, HSPG2, HVCN1, HYCC1, HYCC2, HYI, I3LLG5_PIG, IARS1, IARS2, IBTK, ICE1, ICE2, IDH3A, IDH3B, IFI44, IFRD1,
IFT46, IFT52, IGF2R, IKBKB, IKZF5, IL1R1, ING2, ING3, ING4, INIP, INO80, INPP4B, INPP5A, INPP5F, INTS12, INTS14, INTS2, INTS3, INTS4, INTS6, INTS7, INTS8, INTS9, INVS, IP6K1,
IPO11, IPO8, IPO9, IQSEC1, IRAK4, ITGA10, ITGA3, ITGA6, ITIH5, ITK, ITPK1, ITPRIP, ITSN1, IVD, JADE2, JAG1, JAK2, JAM3, JARID2, JMJD6, JMJD8, JPT2, K7GSB8_PIG, KANK1, KANSL1,
KANSL2, KAT14, KAT2A, KAT6A, KAT6B, KAT7, KATNA1, KATNIP, KCNJ8, KCNQ5, KCTD2, KCTD20, KCTD5, KDM1A, KDM1B, KDM3A, KDM4C, KDM5A, KDM5B, KDM7A, KDR, KHNYN, KIAA1671, KIDINS220, KIF13B,
KIF16B, KIF1B, KIF20B, KIF21B, KIFAP3, KIFBP, KITLG, KIZ, KLF3, KLF4, KLF7, KLHDC3, KLHL18, KLHL2, KLHL42, KLHL5, KLHL9, KMT2D, KPNA3, KRAS, KTI12, KYNU, LACC1, LAMA4, LAMB2,
LARP4, LARP4B, LATS1, LDB2, LDLRAD3, LDLRAP1, LEF1, LEO1, LHPP, LIAS, LIG3, LIMA1, LIMD1, LIN54, LIN7C, LMBRD1, LMNB2, LMO3, LNPEP, LOC100152536, LOC100154179, LOC100158069, LOC100515643, LOC100515837, LOC100517129,
LOC100521688, LOC100523244, LOC100524144, LOC100622590, LOC100626318, LOC100736566, LOC100738642, LOC102159861, LOC641352, LONP2, LPGAT1, LPIN1, LPP, LRBA, LRCH3, LRP5, LRP6, LRPPRC, LRRC40, LRRC41, LRRC57, LRRC58, LRRC8A, LRRK1, LRRK2,
LSG1, LTBP1, LTN1, LUC7L, LY75, LYAR, LYPD1, LYVE1, LZTR1, LZTS2, MAD2L1, MALT1, MAML2, MAN1A2, MAN1C1, MAN2A2, MANBA, MANEA, MAP2K4, MAP2K5, MAP3K8, MAP4K3, MAP4K4, MAPDA, MAPK6,
MAPKAPK5, MARCHF5, MAVS, MBD5, MBD6, MBIP, MBNL2, MBTD1, MBTPS1, MCAT, MCCC2, MCM3AP, MCM4, MCMBP, MCU, MCUR1, MED1, MED15, MED17, MED7, MED9, MEMO1, MERTK, METAP1, METAP2,
METTL3, METTL6, MFAP3, MFNG, MFSD11, MFSD6, MGMT, MICAL2, MICU1, MIEF1, MIER1, MIER3, MINK1, MIOS, MIS18BP1, MKKS, MKNK1, MKRN1, MLH1, MLXIP, MMD, MMP15, MMS19, MOB1B, MON2,
MORC2, MORC3, MORN4, MOSPD3, MPDU1, MPDZ, MPHOSPH8, MPZL1, MRAS, MRE11, MROH1, MRPL35, MRPL39, MRPL47, MRPL48, MRPL49, MRPL50, MRPL52, MRPL53, MRPS18A, MRPS2, MRPS22, MRPS35, MRRF, MRTFB,
MSH2, MSL1, MSL2, MSMO1, MTA3, MTERF3, MTF2, MTFR1L, MTHFD1, MTHFD2, MTHFR, MTIF2, MTMR10, MTMR14, MTMR2, MTMR3, MTOR, MTPAP, MTR, MTREX, MTSS1, MTSS2, MXD1, MXI1, MYBL2,
MYCBP2, MYNN, MYO10, MYO1E, MYO1G, MYO5A, MYO9A, MYSM1, N4BP1, N4BP2, NAA15, NAA16, NABP2, NACC1, NAMPT, NAXE, NBEAL2, NBL1, NCAPD2, NCBP1, NCBP3, NCEH1, NCK1, NCKAP1, NCOA2,
NCOA5, NCOR2, NCS1, NDFIP2, NDRG1, NDST2, NDUFB2, NDUFV3, NEDD1, NEDD4, NEK4, NEK7, NEK9, NEMF, NEO1, NFATC2, NFKBIL1, NFS1, NFX1, NFYB, NGFR, NGLY1, NHEJ1, NHLRC2, NIN,
NIPBL, NIPSNAP1, NIPSNAP3A, NIT1, NKAPD1, NKX2-3, NMD3, NME6, NNT, NOC3L, NOL11, NOL4L, NOL6, NOLC1, NOM1, NOTCH4, NPEPL1, NPEPPS, NPPC, NQO2, NR1D1, NRBF2, NRDC, NRF1, NRM,
NRROS, NSD2, NSFL1C, NSL1, NT5C, NT5DC1, NTN1, NUBP1, NUP133, NUP153, NUP155, NUP188, NUP205, NUP210, NUP214, NUP54, NUP85, NUP98, NUS1, NXN, NXPE3, OAF, ODR4, OPA1, ORAI3,
ORC3, ORC4, ORC5, ORMDL1, OSMR, OTUD4, OTULIN, OXSR1, P2RX5, P2RY12, P2RY14, PABPC4, PAG1, PAK1, PALS1, PAN2, PANK2, PANK3, PANK4, PAPOLG, PAPSS2, PARG, PARN, PARP12, PARP16,
PARP2, PARP3, PARVA, PARVB, PATZ1, PAX5, PAXBP1, PCBP4, PCCB, PCF11, PCIF1, PCM1, PCNX1, PCNX4, PCOLCE, PCSK7, PCYT1A, PDCL, PDGFC, PDGFD, PDIK1L, PDK1, PDLIM5, PDPK1, PDPR,
PDS5B, PDZD8, PEAK1, PEAR1, PECR, PEDS1, PELO, PES1, PEX5, PFKFB4, PFKL, PFN2, PGAP6, PHC3, PHF12, PHF2, PHLDA1, PHLPP1, PHRF1, PHTF2, PI4K2A, PI4KB, PIGO, PIGT, PIGU,
PIH1D1, PIK3C2B, PIK3IP1, PIK3R5, PIKFYVE, PIM1, PINX1, PIP4P1, PIP5K1A, PISD, PITPNM2, PLA2G7, PLAGL1, PLCB2, PLD4, PLEC, PLEKHA3, PLEKHA8, PLEKHF1, PLEKHM1, PLIN2, PLPBP, PLPP3, PLTP, PLXND1,
PML, PODXL, POFUT4, POGK, POGZ, POLB, POLI, POLR2B, POLR2C, POLR2M, POLR3C, POLR3D, POLR3F, POLR3GL, POLR3K, POM121C, PPCS, PPHLN1, PPIE, PPIG, PPIL4, PPM1F, PPM1L, PPM1M, PPP1R10,
PPP1R12C, PPP1R15A, PPP1R15B, PPP1R16B, PPP1R7, PPP1R8, PPP4R3A, PPP6R2, PPP6R3, PPTC7, PRCC, PRDM1, PRDM4, PREB, PREP, PREPL, PREX1, PRKAB2, PRKCA, PRKCH, PRKCI, PRKD2, PRKG1, PRNP, PRPF3,
PRPF39, PRPF4, PRPF40A, PRR14L, PRUNE1, PSEN1, PSMD1, PSMD12, PSME4, PSPC1, PTGES2, PTPN22, PTPN9, PTPRB, PTPRE, PTPRK, PTPRS, PUM1, PUM3, PUS1, PUS7, PWWP3A, PYROXD1, QTMAN, R3HDM1,
RAB11A, RAB11FIP2, RAB18, RAB19, RAB22A, RAB23, RAB27A, RAB29, RAB35, RAB37, RAB3D, RAB3GAP1, RAB3GAP2, RABEP1, RABGAP1L, RABGEF1, RABIF, RACGAP1, RALA, RANBP10, RANGAP1, RAP1GAP2, RAPGEF1, RAPGEF2, RARS2,
RASA2, RASAL2, RASGEF1B, RASGRP3, RASSF2, RASSF8, RB1, RBAK, RBBP5, RBBP6, RBCK1, RBL1, RBM18, RBM19, RBM26, RBM38, RBM47, RBM6, RBM7, RBM8A, RBMS1, RBMS2, RBPJ, RBPMS2, RBSN,
RCAN1, RCAN2, RCBTB1, RCL1, RCOR3, RECK, REL, RELCH, RELT, REPS1, REST, RETREG1, RETREG3, RETSAT, REXO2, RFC1, RFC3, RFC4, RFC5, RFK, RFWD3, RFX1, RFX5, RGL2, RGS10,
RGS4, RGS5, RHBDF2, RHOBTB1, RHOJ, RIC1, RIC3, RIC8B, RIDA, RIF1, RIN3, RINL, RIOK3, RIPK2, RIPK3, RIPOR2, RLF, RMDN1, RMND5A, RMP64, RND3, RNF103, RNF111, RNF125, RNF135,
RNF19A, RNF26, RNF40, RNF44, RNGTT, ROCK2, RPA1, RPE, RPF2, RPP30, RPP38, RPRD1B, RPS6KB1, RPS6KC1, RRAGC, RRP15, RRP1B, RSC1A1, RSF1, RSPRY1, RTCB, RTF1, RTL6, RUBCNL, RUNX1,
RUVBL1, RWDD4, RXRB, RYK, SAMD4B, SAMD8, SAP130, SAP30BP, SART3, SATB1, SAV1, SBNO1, SBNO2, SC5D, SCAF11, SCAF4, SCAF8, SCAMP5, SCARA5, SCFD1, SCFD2, SCIMP, SCLY, SCMH1, SCML4,
SCO1, SCYL2, SCYL3, SDE2, SEC23A, SEC23B, SEC23IP, SEC24B, SEC24C, SEC63, SECISBP2, SECISBP2L, SEMA3D, SEMA4A, SEPTIN5, SESN1, SETD1B, SETD2, SETD5, SETD7, SETDB2, SETX, SFMBT2, SFRP1, SGCA,
SGCD, SGCE, SGK1, SGMS1, SGPP1, SGSH, SH2D3C, SH3PXD2A, SH3PXD2B, SHC1, SIDT2, SIGIRR, SIGLEC5, SIK3, SIKE1, SIN3A, SIPA1L1, SLA-DOA, SLC11A1, SLC12A7, SLC12A9, SLC15A2, SLC16A1, SLC17A5, SLC22A17,
SLC25A1, SLC25A12, SLC25A24, SLC25A26, SLC25A28, SLC25A29, SLC25A36, SLC25A37, SLC25A38, SLC25A44, SLC2A8, SLC30A1, SLC30A5, SLC30A7, SLC30A9, SLC33A2, SLC35B3, SLC36A1, SLC37A1, SLC37A4, SLC38A12, SLC39A11, SLC39A9, SLC41A1, SLC41A2,
SLC43A2, SLC44A1, SLC49A4, SLC4A7, SLC50A1, SLC61A1, SLC66A3, SLC6A6, SLC71A1, SLC9A1, SLC9A9, SLCO2A1, SLCO3A1, SLIT3, SLMAP, SLTM, SMAD2, SMAP1, SMARCAD1, SMARCAL1, SMARCD1, SMARCD2, SMC4, SMG5, SMG6,
SMG7, SMNDC1, SMPD4, SMPDL3A, SMU1, SMYD2, SNAP29, SNAPC3, SNRK, SNRNP40, SNRNP48, SNRPA1, SNTB1, SNTB2, SNX13, SNX27, SNX29, SNX7, SOCS4, SOCS5, SORL1, SOS1, SP110, SP2, SPAG9,
SPAST, SPATS2L, SPECC1L, SPG11, SPG7, SPHK1, SPOCK2, SPOPL, SPPL2A, SPPL3, SPRED1, SPRED2, SPRYD7, SPTLC1, SQLE, SRBD1, SRCAP, SREK1IP1, SRGAP1, SRGAP2, SRP54, SRP72, SRPRB, SS18, SSBP1,
SSH3, SSPN, ST3GAL3, ST3GAL5, ST6GALNAC2, ST7L, STAG1, STAM, STAM2, STAMBP, STAMBPL1, STARD3, STAT4, STAT5B, STEAP3, STK24, STK35, STK38, STRADA, STRBP, STX11, STX2, STX5, STYX, SUCLA2,
SUCO, SUDS3, SUFU, SULF2, SUPT3H, SUPT6H, SUPT7L, SVIL, SYMPK, SYNGR1, SYNJ1, SYPL1, SYTL2, TAB1, TADA1, TADA2A, TADA2B, TADA3, TAF4, TAF4B, TAF5L, TAOK3, TAPBPL, TAPT1, TASOR,
TATDN2, TBC1D10A, TBC1D13, TBC1D15, TBC1D22A, TBC1D23, TBC1D2B, TBC1D9, TBCD, TBCE, TBL2, TBX3, TCAF1, TCERG1, TCP11L2, TDG, TDRD3, TEAD3, TEC, TENT5A, TEP1, TERF1, TERF2, TESPA1, TEX10,
TEX264, TFEC, TFIP11, TGFBR1, TGFBRAP1, THAP11, THAP12, THAP5, THEMIS, THG1L, THOC6, THRA, THUMPD2, THUMPD3, TIA1, TIAL1, TIGAR, TIMCC, TIMM50, TIPARP, TIPRL, TJP1, TLE4, TLR10, TM2D2,
TM2D3, TM4SF1, TM6SF1, TM7SF3, TM9SF4, TMBIM4, TMED3, TMEM106B, TMEM128, TMEM165, TMEM170A, TMEM184C, TMEM214, TMEM243, TMEM245, TMEM26, TMEM260, TMEM263, TMEM33, TMEM37, TMEM39A, TMEM41A, TMEM41B, TMEM43, TMEM63A,
TMEM70, TMEM87A, TMUB1, TMX1, TMX3, TNF, TNFAIP3, TNFRSF11A, TNFRSF12A, TNKS, TNPO1, TNPO2, TNPO3, TNRC18, TOMM34, TOR3A, TOR4A, TOX, TOX4, TP53RK, TPCN1, TPP2, TPRA1, TPX2, TRAF1,
TRAF3, TRAF3IP2, TRAK1, TRAK2, TRANK1, TRERF1, TRIM14, TRIM24, TRIM25, TRIM26, TRIM27, TRIM33, TRIM44, TRIM47, TRIP11, TRMT10A, TRMT13, TRMT2A, TRMT6, TRNAU1AP, TRPM7, TSC1, TSC22D2, TSEN15, TSHZ1,
TSKU, TSLIG3A, TSN, TSNAX, TSTD2, TTC14, TTC22, TTC28, TTC3, TTC31, TTC39C, TTC7B, TTC9C, TTL, TTLL1, TTYH2, TTYH3, TULP4, TVP23C, TWF1, TWF2, TWSG1, TXNDC11, TXNRD2, U2AF1L4,
UBA5, UBALD1, UBASH3B, UBE2C, UBE2W, UBE2Z, UBE3B, UBE3C, UBE4B, UBFD1, UBL7, UBQLN4, UBR1, UBR2, UBR3, UBTF, UBXN2B, UFL1, UGDH, UGP2, UHMK1, UIMC1, ULK1, UMPS, UNC13D,
UNC5B, UNK, UQCC2, UROS, USO1, USP12, USP15, USP19, USP30, USP34, USP38, USP4, USP6NL, USP8, USPL1, UTP25, UTP3, UTP4, UXS1, VASH1, VCPIP1, VEZT, VHL, VIRMA, VKORC1,
VKORC1L1, VLDLR, VMA12, VMP1, VPS13B, VPS33A, VPS36, VPS37A, VPS39, VPS41, VPS53, VPS54, VPS8, VRK1, VRK2, VSIG10, VTA1, WAPL, WASHC4, WASL, WBP1, WDFY3, WDR11, WDR12, WDR20,
WDR26, WDR43, WDR48, WDR59, WDR7, WDR70, WDR75, WDR76, WDTC1, WHR1, WIPF2, WLS, WT1, WWP1, WWTR1, XCR1, XPC, XPNPEP1, XPO5, XPO7, XPOT, XPR1, XRCC5, YAP1, YIPF1,
YIPF2, YLPM1, ZBP1, ZBTB10, ZBTB11, ZBTB35, ZBTB41, ZBTB47, ZBTB7A, ZC3H12D, ZC3H13, ZC3H14, ZCCHC14, ZCCHC2, ZDHHC14, ZDHHC16, ZDHHC18, ZDHHC20, ZDHHC3, ZFAND2B, ZFC3H1, ZFP30, ZFP64, ZFYVE1, ZFYVE21,
ZFYVE26, ZHX1, ZKSCAN1, ZMIZ2, ZMPSTE24, ZMYM4, ZMYM5, ZMYND8, ZNF106, ZNF134, ZNF148, ZNF217, ZNF24, ZNF281, ZNF292, ZNF318, ZNF329, ZNF366, ZNF384, ZNF445, ZNF511, ZNF512, ZNF609, ZRANB1, ZSWIM6,
ZXDC, ZZZ3

Genes annotated directly: confidence 2, Aarhus; FAANG | confidence 1, Array (613):
CCT6A, UBP1, ZFAND3, UBXN4, HDGFL3, RHEB, NCSTN, SORBS1, CD3E, NAGK, LIMS1, TFPI2, UQCR10, UQCRC1, MFGE8, ARID5A, NDUFS2, CALU, LXN, HADH, PPP2R1A, RASA3, SARAF, GYG1, CERS2,
TMEM273, TGM2, ATP5MG, IRF1, CXCR4, TUT7, PSMC1, STAU1, IL4R, GPS2, HNRNPH3, CDK9, SNX17, UBXN1, COX6B1, AMDHD2, ADD1, TMEM109, SEC61B, SF3B4, OSBPL1A, HNRNPAB, MAP1LC3B, A0A5G2RNA6_PIG, ARL1,
FUCA1, CZIB, DNAJA1, POLR2G, RFC2, PSMD3, NDUFA9, COX5B, GTF2I, SNX9, CLK1, SERPINH1, CMTM6, COPZ1, GPX4, TMA7, MBD2, LOC100515551, MICAL1, PSME2, SERINC1, HEXA, ROCK1, PSMC5, SLAMF7,
COX17, LSM3, VPS72, TMEM106A, FGL2, PJA2, CYB5A, NOP53, PRMT1, ILK, SKIC8, LOC100621521, DEK, C20orf27, I3LK97_PIG, SMTN, AKIRIN1, MRPS21, IAH1, IRF5, PAEP, FH, RILPL2, TRIAP1, HNRNPD,
CD40, PECAM1, PARK7, FABP5, SLC45A3, CLNS1A, ATP6V1C1, MANBAL, DSE, THOC7, EIF3A, SAP30L, HM13, TRPC4AP, RAB40B, CLN5, PLOD1, SNF8, FGD2, ARHGAP45, MAPK14, HINT1, IFIT2, ATP2C1, RRAS,
SCAMP3, ERGIC1, PRDX3, SERINC3, ITGB1, HECA, ALOX5AP, SEPTIN9, ZCCHC17, NAP1L1, MOV10, LNX2, SEPTIN2, MMP14, CHPT1, MVP, CD244, LRPAP1, RARA, TNFRSF17, SPTAN1, ADRB1, CD3G, DHRS3, ATP5PO,
ST13, COMT, UBALD2, CEBPD, DNAJB11, GABARAPL2, NCOA4, IMMT, POP7, LOC100519177, DHX15, ISG12(A), CAPZA1, HNRNPDL, NHERF1, NDUFA12, RGS2, LOC100124654, LOC100153598, CXCL16, MRPS6, PDCD4, SLC25A3, NPC2, TMEM259,
KDELR1, RIT1, NR1H2, IL17RA, PDLIM3, CSK, NCF2, SSR1, OXCT1, C3, GIMAP6, TNFAIP8, CCT3, PA2G4, ADAM10, STARD7, NFYC, ADA, CD247, LAMP1, TGFBR3, MSC, CCDC69, SLCO2B1, SDF4,
CNTF, GLUD1, TMBIM1, RETREG2, SNX14, TNFRSF1A, SLC25A4, JTB, MYLIP, CHMP4B, ARF3, PSIP1, BYSL, CMIP, SCAMP2, ETFB, TOMM7, SRSF9, CALCOCO2, ERP29, TMEM230, AUP1, SEM1, A0A286ZS34_PIG, PEPD,
RIPK1, ANAPC16, CLPTM1, AFTPH, IVNS1ABP, PSMA3, RAD21, SNAP23, HADHA, GPSM3, GALT, NDUFS7, DAZAP1, CCT2, PHB2, DERL1, MAT2B, RNPEPL1, CRKL, ITGAV, SKA2, SLC8B1, ATP6V1E1, NECAP2, PAFAH1B2,
CAVIN3, PTTG1IP, COX4I1, ARHGDIB, ERH, PDAP1, MIF4GD, SARS1, SUN2, ADCY4, FKBP4, ARL8B, CMTM7, NDUFB9, NCOA7, HCK, CNDP2, MANF, LUC7L3, PEBP1, SERPINB1, LOC102162486, GGTA1, ACSF2, HSPE1,
PEA15, ELOB, PPP2R5C, MSR1, OGDH, MCFD2, PAFAH1B1, ARL2, PPP2R2A, HDGF, GUSB, FAM102A, LITAF, LOC100522401, RAC2, TMEM248, ADH5, COPB2, LCK, IGFBP4, CCL19, SIRPB2, SEC11C, SRSF4, CD44,
CXCL13, K7GRN6_PIG, PSMD11, TRAPPC2L, SERPINE2, TFG, ACVRL1, CNOT7, NDUFAB1, ANAPC13, CCPG1, FES, ARPC5L, OPTN, PSMD8, CCL21, ZNF385A, TCF21, UFC1, AP2M1, LEPROT, BID, BTG1, NMT1, GOLPH3L,
CAB39, SFT2D1, ZMYND11, HMGB1, ABR, CYRIB, RBM5, DLST, MGP, IFT57, KYAT3, EEF1D, JPT1, STIP1, ACO2, ME2, TMEM176B, PPP2R5A, SEPTIN1, CD36, DYNLL1, TOMM20, TCEA1, NHERF2, PILRA,
AQP3, LSM14A, COX7A1, CREB3, DNAJA2, VPS28, ANXA7, ANXA1, FXYD7, TMX4, ORMDL2, RPS6KA1, SNX10, ARHGAP25, DCTPP1, NFKBIA, ROMO1, PFDN2, PPM1G, KCTD10, COX7A2, STK10, YBX3, GTF2E2, HSPH1,
EIF3I, TGFB1, XBP1, SPCS3, SMIM15, CAPRIN1, ATG3, EIF1, SAMSN1, WTAP, RAB2A, ATP1B3, SRC, RALB, PTK2B, PDCD5, MRPS24, CCT8, SLC7A8, TOP1, CHST2, MRPS34, LPCAT1, MARCKS, NFKBIE,
IER3IP1, TAF15, CUTA, KIAA2013, ENG, VPS26A, LGALS1, DARS1, TINAGL1, TIMD4, RING1, GRAP, PARVG, OSTC, RPS19, ARPC1A, NIFK, ARGLU1, PAF1, PTPRJ, H2AZ1, TBC1D1, CENPV, TXNL1, CLPTM1L,
CCR1, TKT, NRBP1, LIMD2, BASP1, NAPA, DPF2, IFI35, SNX3, FBLN5, ACIN1, SLC1A5, RPL32, ZFAND5, NDUFB6, BABAM2, EIF3D, SDC2, GALNT1, MEA1, TPI1, TMED5, EIF3E, MIEN1, COL3A1,
TP53, KLRK1, HP1BP3, CTTNBP2NL, BIN2, PGD, ANP32A, NUCB1, ABRACL, SRSF6, HIGD2A, EHD1, MAP3K3, WASF2, TXNDC12, CDC42SE1, RAN, SH3GLB1, SAR1A, LAMTOR3, CCL5, RHOA, TNIP1, M6PR, PLAUR,
IFIT1, LAMTOR1, OTULINL, DDX21, LAMTOR4, TMEM176A, TEX261, NME1, PYURF, RAB1A, DNAJC7, ARHGAP30, TCP1, ENSA, FXYD5, DBNL, SBDS, TRA2A, SMARCB1, IRF9, PLEKHB2, WDR55, MAPKAPK3, SMOC1, FURIN,
MGST3, MIF, CRAT, SDC3, RCN2, NCL, PRKAR1A, PBXIP1, SNX5, COX7C, IL10RA, MTCH1, ATP1B1, TOP2B, CIB1, PIGC, EIF3J, CHCHD3, LOC100512195, GINM1, ALDH9A1, UBE2N, ANXA6, CHCHD2, SUCLG2,
CCT4, SEC62, FAM120A, PSMA2, FXR1, ATP5MC3, CNPY3, TERF2IP, RGS18, RSRC2, TMED4, DYNLL2, GALM, MYC, SLA-DMB, SSR3, SORBS3, KIAA0930, AKR1B1, ECI2, MRPS26, PSMB7, XRN2, SEC14L1, STXBP3,
PRR13, RTF2, CNN3, CINP, COPS4, CHMP3, FHL2, TRAT1, DENND5A, CLTC, EMC2, TMCO1, POLR1D, PACSIN2, EIF4EBP1, SHISA5, CCT7, ETFA, TRAPPC4, STRN4, OSTF1, RNF11, GSK3A, PDCL3, HYOU1,
PRORP, INPP5B, GMPR, CTSA, MLF2, PSMD6, TRMT112, DNAJC14, LSM6, PCBD1, VAMP4, LAPTM4B, ST6GALNAC4, RALY, SRP68, MSH4, SLC39A7, PPP2CB, EZR, SH2D1B, CD59, EDF1, LOC100513863, PEX19, SND1,
SUPT4H1, GORASP2, ASAH1, ZBTB22, MAPKAPK2, BECN1, RHOB, NCF4, GIMAP8, STT3B, BLOC1S1, RAMP2, GGA2

Genes annotated directly: confidence 0, Array (943):
A0A286ZW56_PIG, A0A287AX26_PIG, A0A287B6P1_PIG, A0A287B8J8_PIG, A0A287BDN8_PIG, A0A287BRI2_PIG, A0A5G2QG23_PIG, A0A5G2QGQ9_PIG, A0A5G2QK97_PIG, A0A5G2QQM5_PIG, A0A5G2QZ01_PIG, A0A5G2QZE0_PIG, A0A5G2R0J5_PIG, A0A5G2R693_PIG, A0A5G2RBJ3_PIG, A0A5G2RFA1_PIG, A0A5G2RGZ8_PIG, A0A5G2RHI4_PIG, A1BG, A1CF, ABAT, ABCA9, ABCB9, ABCG5, ABCG8,
ABI2, ACSM5, ADAM11, ADAM21, ADAMTS12, ADAMTS15, ADAMTS19, ADAT1, ADCK1, ADD2, ADGRB2, ADGRL3, ADORA1, AHSG, ALDH1L1, ALKBH4, ALOX15B, AMELX, AMT, ANKRD60, ANO9, APLP1, AQP5, ARFGEF3, ARHGAP36,
ARHGEF26, ARK2C, ARMC9, ART1, AS3MT, ASAH2, ASAP3, ASB15, ASCL4, ASTN2, ATG9B, ATL1, ATP10B, ATP4B, ATP6V0A4, ATP6V1B1, AZIN2, BAIAP2L2, BARD1, BBS12, BHLHA9, BICD1, BMP5, BMP7, BNC2,
BPIFA1, BPIFB2, BRINP2, BSPRY, BTBD17, BTBD8, C11orf80, C14H22orf15, C1QL3, C1RL, C2orf72, C3orf18, C5H22orf23, C6H19orf18, C8G, C9orf131, CA10, CA5B, CACNA1I, CACNB2, CADM2, CALCR, CALY, CASR, CASZ1,
CCDC24, CCDC33, CCDC60, CCDC74B, CCL17, CCL24, CCN5, CCT8L2, CD28, CDH16, CDH22, CDH23, CDH6, CDK3, CDKN1A, CDON, CELA2, CELSR3, CES3, CFAP157, CFAP58, CFAP65, CFAP70, CFTR, CGREF1,
CHRDL2, CIART, CIDEC, CLC, CLDN1, CLDN11, CLDN14, CLDN17, CLDN18, CLDN23, CLDN4, CLEC19A, CLMN, CNIH3, CNTNAP5, COL8A2, COL9A2, COLEC10, COLGALT2, CORO6, CPEB1, CPLANE1, CPN1, CPNE5, CRACD,
CRACR2A, CREB3L4, CRNN, CRTAC1, CRYBB3, CSF2, CTCFL, CTF1, CTNNA2, CTNNA3, CTRB2, CTRL, CXCL11, CYP21A1, CYP2W1, CYSRT1, DAB1, DBNDD1, DCX, DDX4, DENND2C, DEPDC1B, DFFB, DHTKD1, DIO2,
DISP2, DISP3, DKK2, DLEU7, DLGAP2, DLK2, DMRTA2, DMRTB1, DNAAF8, DNAH10, DNAH12, DNAJB3, DNAJC27, DNHD1, DNM3, DOK5, DPF1, DPF3, DPP10, DPP6, DSG1, DUOX1, DUSP13B, DYNC1I1, E2F7,
EDA, EDAR, EFR3B, ELP5, EMCN, EME1, EMILIN3, EMX2, ENDOD1, ENO4, ENTREP2, EPHA7, EPHA8, EPHB3, ERICH3, ESPNL, ESRRB, ESRRG, EXOG, EXPH5, F12, F1RF63_PIG, F1RI37_PIG, F1RXJ3_PIG, F1S6W1_PIG,
F1S7L1_PIG, F1S975_PIG, F1SUX2_PIG, FA2H, FAIM2, FAM170B, FAM177B, FAM178B, FAM221B, FAM53C, FAM78B, FAM81A, FAM89A, FANCG, FANCM, FAXDC2, FBXO40, FCGBP, FGF12, FGF21, FGF8, FHDC1, FIGLA, FITM1, FLRT2,
FMN2, FOXA2, FOXA3, FOXB1, FOXD4, FOXE3, FOXF2, FOXI2, FOXJ1, FOXP2, FOXQ1, FRMD1, FRMPD2, FSD1L, FTCD, FUT9, FXYD3, FZD10, FZD3, GABRB2, GAL3ST1, GALNT16, GALNT5, GALNT9, GALP,
GAREM2, GARNL3, GATA4, GATA5, GCKR, GDAP1L1, GFRA4, GJD4, GLI2, GNB3, GNG14, GNRHR2, GPR176, GPR83, GPRIN1, GPX2, GPX5, GRAMD2A, GREB1L, GRHL2, GRIA1, GRIK3, GRIN2A, GRIP2, GRK7,
GRP, GTSF1, GUCY2D, H2AC1, HAND1, HAS1, HAS2, HAVCR1, HAX1, HCRT, HENMT1, HMGA2, HMX1, HMX2, HMX3, HNF1A, HNF1B, HOXA2, HOXA4, HOXC13, HOXD3, HOXD4, HPS5, HPSE2, HR,
HS3ST3A1, HS6ST2, HS6ST3, HSD3B1, IFNA1, IGF2BP1, IGSF11, IGSF9, IHH, IL12A, IL17RD, IL1RAPL2, IL22RA1, IL25, ILDR1, INF2, INHBA, INS, INSC, IQSEC3, ISM2, ISX, ITGB1BP2, ITGBL1, ITIH2,
IVL, IYD, IZUMO2, K7GKB8_PIG, KASH5, KCNC3, KCND2, KCNG1, KCNG2, KCNJ11, KCNJ3, KCNK17, KCNMB3, KCNN4, KCNQ4, KCNU1, KIAA2012, KIF14, KIF21A, KIF24, KIF27, KLF1, KLF5, KLHDC7A, KLHDC7B,
KLHDC8A, KLHL1, KLHL32, KLHL33, KLHL35, KNDC1, KPNA7, KRT10, KRT15, KRT18, KRT25, KRT72, KRT75, KRT8, KRT82, KRTCAP3, LBP, LCN6, LDLRAD1, LDLRAD2, LETM2, LGALS7, LGI3, LHCGR, LHFPL1,
LHFPL7, LHX2, LHX6, LHX8, LHX9, LIF, LIPM, LMO7, LMTK1, LMX1B, LOC100152206, LOC100152712, LOC100152873, LOC100152878, LOC100153093, LOC100153240, LOC100153719, LOC100153913, LOC100154042, LOC100154323, LOC100154757, LOC100155138, LOC100155759, LOC100155823, LOC100156119,
LOC100156611, LOC100156664, LOC100156766, LOC100157508, LOC100157785, LOC100157987, LOC100158167, LOC100512174, LOC100512210, LOC100512549, LOC100513259, LOC100513517, LOC100513800, LOC100513868, LOC100514860, LOC100514986, LOC100515784, LOC100516511, LOC100516631, LOC100517649, LOC100518301, LOC100518330, LOC100519473, LOC100519710, LOC100520042,
LOC100520342, LOC100520442, LOC100521140, LOC100522263, LOC100523079, LOC100524156, LOC100524388, LOC100524508, LOC100525318, LOC100525729, LOC100620277, LOC100622424, LOC100623999, LOC100624131, LOC100625810, LOC100627167, LOC100736743, LOC100737060, LOC100737816, LOC100737988, LOC100738412, LOC100738739, LOC100739499, LOC102165149, LOC110255217,
LOC110255232, LOC110255374, LOC110258131, LOC110258581, LOC110258722, LOC110258855, LOC110259001, LOC396787, LOC396795, LPAR4, LRATD2, LRCH2, LRIG3, LRRC18, LRRC63, LRRC73, LRRC75B, LRRN2, LRRTM3, LRWD1, LUM, LZTS1, MAGEB18, MAGI2, MAL2,
MAP3K21, MAP6, MAPK10, MAPK4, MARVELD3, MAST4, MATN1, MBOAT2, MC3R, MCF2, MCM9, MDGA2, MED24, MEGF11, MEIS2, MEOX1, MEPCE, MGAT4C, MGAT5B, MINDY4, MIR100, MIR105-2, MIR124A-2, MIR1285, MIR130B,
MIR146B, MIR149, MIR152, MIR192, MIR212, MIR214, MIR218-1, MIR23B, MIR2411, MIR27A, MIR30D, MIR324, MIR34A, MIR411, MIR484, MIR504, MIR505, MIR9-1, MIR95, MIR99B, MIRLET7A-1, MIRLET7I, MMP24, MMP7, MN1,
MNMIP1, MNX1, MOK, MROH6, MSH5, MSI1, MST1R, MUSK, MYB, MYCN, MYH14, MYO16, MYO18B, MYRIP, MYT1L, NAALADL2, NANOG, NANOS1, NCAM1, NCKAP5, NEFH, NEFM, NEXMIF, NGB, NHLH2,
NHSL2, NIPAL4, NKX2-1, NKX2-4, NKX2-8, NKX3-1, NKX6-1, NLN, NLRP7, NMNAT2, NMUR1, NMUR2, NNAT, NOL4, NPHP3, NPSR1, NPTXR, NR5A2, NRG3, NRIP2, NRIP3, NT5DC3, NTF4, NTM, NTN5,
NTNG1, OASL, OBP2B, ODAD4, ODF2L, OIT3, OLIG1, ONECUT2, OPRK1, OR4K2, OR51E2, OR6V1, ORAI2, OSBP2, OSBPL10, OSBPL6, OTOS, P2RX3, P2RX6, P4HA3, PABPN1L, PAK3, PAK6, PANK1, PAQR4,
PARD6B, PCDH17, PCDH19, PCSK2, PCSK4, PCSK6, PCSK9, PDE1C, PDE9A, PDPN, PDSS1, PDYN, PERM1, PFKFB1, PHETA1, PHF10, PHLPP2, PHYHIP, PHYHIPL, PIANP, PIF1, PIGV, PIN1, PIP4P2, PITX2,
PITX3, PKLR, PKNOX2, PKP1, PLA1A, PLA2G1B, PLA2G3, PLAG1, PLCD4, PLCH2, PLEKHA6, PLEKHS1, PLIN4, PLS1, PNOC, POLE, POLR1F, POLR2J, PON2, POP1, POU3F4, PPL, PPP1R3G, PPP1R9A, PRAP1,
PRDM10, PRDM12, PRDM6, PRKCG, PRLR, PROK1, PRPH, PRR15, PRR19, PRR35, PRRG1, PRRT2, PRSS16, PRSS22, PRSS36, PRSS56, PSD, PTCRA, PTGER3, PTH2, PTH2R, PTPRD, PTPRU, PXDN, QPRT,
QRFP, QRFPR, RAB27B, RAB36, RAD54B, RADIL, RAP1GAP, RAPGEF4, RASSF10, RBM24, RDH5, REC8, REG4, RELN, REPS2, RET, REXO1, RGR, RGS17, RHCE, RHOU, RHPN2, RIMBP2, RIMKLA, RIMS1,
RIMS2, RIPK4, RMI1, RNF152, RNF222, RP1L1, RRH, RUFY4, RXFP2, SAG, SAMD5, SBSN, SCML2, SCN3A, SCN4A, SCN5A, SCN8A, SCNN1A, SCRT1, SEC16B, SEMA3C, SERINC2, SERPINA5, SESTD1, SETD6,
SEZ6L, SFI1, SFRP2, SFTA2, SFXN2, SGIP1, SGPP2, SGSM1, SH2D4B, SH2D7, SHISAL1, SIDT1, SIM1, SIX2, SKOR2, SLA, SLC13A4, SLC16A13, SLC18A2, SLC22A15, SLC24A2, SLC24A4, SLC25A47, SLC26A1, SLC26A5,
SLC2A10, SLC2A13, SLC30A3, SLC30A8, SLC35E4, SLC35F1, SLC35F3, SLC3A1, SLC44A4, SLC45A1, SLC45A2, SLC4A1, SLC5A2, SLC5A8, SLC5A9, SLC66A2, SLC7A2, SLC8A2, SLC9A2, SLC9B2, SLCO1A2, SLCO5A1, SLFNL1, SLITRK5, SMPD3,
SMYD1, SNAP91, SOHLH1, SORCS2, SORCS3, SOST, SOWAHB, SOX11, SOX21, SOX9, SP6, SP7, SP9, SPACA4, SPATA18, SPATA20, SPDL1, SPOCK3, SPRED3, SPRY4, SPRYD4, SPTB, SRCIN1, SRXN1, ssc-miR-1249,
ssc-miR-139-5p, ssc-miR-155-3p, ssc-miR-2366, ssc-miR-28-5p, ssc-miR-365-3p, ssc-miR-545-3p, ssc-miR-708-5p, ssc-miR-92a, SSTR1, ST6GAL2, ST6GALNAC5, STAG3, STEAP1, STK32C, STK33, STK36, STRA8, STRIP2, STS-2, STX1A, SULT4A1, SUSD4, SUV39H1, SYBU, SYN2

Term: spleen
A highly vascular ductless organ that is located in the left abdominal region near the stomach or intestine of most vertebrates and is concerned with final destruction of red blood cells, filtration and storage of blood, and production of lymphocytes.
Identifier: BTO:0001281
Parent terms: is a lymphoid tissue; is a viscus; part of immune system
